# oxidized purine DNA binding

Organism: Canis lupus familiaris
Source: Gene Ontology annotations
Aspect: molecular function
Evidence codes: IBA biological aspect of ancestor; IEA electronic annotation

Binding to a DNA region containing an oxidized purine residue.

Genes annotated directly (6):
- RECQL4 (RecQ like helicase 4): enables, IEA
- MSH2 (mutS homolog 2): contributes to, IEA
- RPS3 (ribosomal protein S3): enables, IEA
- MUTYH (mutY DNA glycosylase): enables, IBA; IEA
- MSH6 (mutS homolog 6): contributes to, IEA
- OGG1 (8-oxoguanine DNA glycosylase): enables, IEA

Further genes annotated to more specific terms (2):
- WRN (WRN RecQ like helicase)
- BLM (BLM RecQ like helicase)

Identifier: GO:0032357
Synonyms: oxidised purine DNA binding; oxidized purine base DNA binding; oxidized purine nucleobase DNA binding
Parent terms: is a oxidized DNA binding
Child terms with annotated genes: 8-hydroxy-2'-deoxyguanosine DNA binding (2)
